# carboxylic ester hydrolase activity

Organism: Saccharomyces cerevisiae S288C
Source: Gene Ontology annotations
Aspect: molecular function
Evidence codes: IBA biological aspect of ancestor; IEA electronic annotation

Catalysis of the hydrolysis of a carboxylic ester bond.

Genes annotated directly (3):
- EAT1 (putative hydrolase): enables, IBA
- NTE1 (lysophospholipase): enables, IEA
- IMO32 (Imo32p): enables, IBA

Further genes annotated to more specific terms (57):
- SUP45 (translation termination factor eRF1)
- EEB1 (medium-chain fatty acid ethyl ester synthase/esterase)
- PTH1 (aminoacyl-tRNA hydrolase)
- YHR020W (proline--tRNA ligase)
- EHT1 (medium-chain fatty acid ethyl ester synthase/esterase)
- ARC1 (Arc1p)
- YDR444W (putative hydrolase)
- PLB1 (lysophospholipase)
- RRT2 (diphthamide synthase)
- TGL5 (triacylglycerol lipase)
- PLB3 (lysophospholipase)
- ICT1 (lysophosphatidic acid acyltransferase ICT1)
- FSH1 (putative serine hydrolase)
- CDC60 (leucine--tRNA ligase CDC60)
- SOL3 (6-phosphogluconolactonase SOL3)
- YDL057W (uncharacterized protein)
- TGL1 (sterol esterase)
- RSO55 (Rso55p)
- ILS1 (isoleucine--tRNA ligase ILS1)
- PTH4 (Pth4p)
- ISM1 (isoleucine--tRNA ligase ISM1)
- YNL040W (putative alanine--tRNA ligase)
- PLB2 (lysophospholipase)
- ALA1 (alanine--tRNA ligase)
- YBR053C (regucalcin)
- YDL086W (carboxymethylenebutenolidase)
- BST1 (Bst1p)
- ECM18 (alpha/beta hydrolase family protein)
- PTH2 (aminoacyl-tRNA hydrolase)
- TGL3 (bifunctional triglyceride lipase/lysophosphatidylethanolamine acyltransferase)
- ROG1 (putative lipase ROG1)
- YPR147C (bifunctional triacylglycerol lipase/ester hydrolase)
- AYR1 (acylglycerone-phosphate reductase)
- LIH1 (putative lipase)
- SOL4 (6-phosphogluconolactonase SOL4)
- DDL1 (putative carboxylic ester hydrolase)
- YJU3 (acylglycerol lipase)
- SPO1 (putative carboxylic ester hydrolase)
- TGL4 (triacylglycerol lipase)
- LPX1 (triglyceride lipase)
- VMS1 (Vms1p)
- SOL1 (Sol1p)
- SOL2 (Sol2p)
- DTD1 (D-tyrosyl-tRNA(Tyr) deacylase)
- NAM2 (leucine--tRNA ligase NAM2)
- YEH2 (sterol esterase)
- FRS2 (phenylalanine--tRNA ligase subunit alpha)
- PPE1 (phosphoprotein phosphatase methylesterase 1)
- TGL2 (triglyceride lipase)
- VAS1 (valine--tRNA ligase)
- LPL1 (putative hydrolase)
- ATG15 (triglyceride lipase ATG15)
- YDL109C (putative lipase)
- YEH1 (sterol esterase)
- MGL2 (putative carboxylic ester hydrolase)
- LDH1 (triacylglycerol lipase)
- CLD1 (carboxylic ester hydrolase)

Identifier: GO:0052689
Parent terms: is a hydrolase activity, acting on ester bonds
Child terms with annotated genes: aminoacyl-tRNA deacylase activity (11); peptidyl-tRNA hydrolase activity (6); gluconolactonase activity (1); A2-type glycerophospholipase activity (9); sterol ester esterase activity (4); triacylglycerol lipase activity (12); carboxymethylenebutenolidase activity (1); 6-phosphogluconolactonase activity (4); fatty-acyl-ethyl-ester synthase activity (1); short-chain carboxylesterase activity (4); L-seryl-tRNA(Thr) hydrolase activity (1); monoacylglycerol lipase activity (9); phosphatidylinositol deacylase activity (1); protein methylesterase activity (2); diphthine methylesterase activity (1); B-type glycerophospholipase activity (1); carboxylesterase activity (1); A1-type glycerophospholipase activity (7)
